Organism: Mus musculus
Source: Enrichr library miRTarBase 2017
Set type: experimentally supported targets of a microRNA
Resource: http://mirtarbase.mbc.nctu.edu.tw/

Genes (15):
C15ORF59, Coa5, Cox15, Ddx17, Lamc1, Nkain3, Nol4, Prlr, Rbms3, Slc38a1, Tfcp2l1, Trmt11, Ybey, Zcchc8, Zfp329

Set: mmu-miR-1949
